Organism: Homo sapiens
Source: Enrichr library GO Molecular Function 2026
Set type: genes annotated to a Gene Ontology molecular function
Resource: http://www.geneontology.org/

Genes (21):
- TBXAS1 (thromboxane A synthase 1)
- PTGR2 (prostaglandin reductase 2)
- TECRL (trans-2,3-enoyl-CoA reductase like)
- TECR (trans-2,3-enoyl-CoA reductase)
- DECR2 (2,4-dienoyl-CoA reductase 2)
- AKR1C1 (aldo-keto reductase family 1 member C1)
- TM7SF2 (transmembrane 7 superfamily member 2)
- BDH2 (3-hydroxybutyrate dehydrogenase 2)
- DHRSX (dehydrogenase/reductase X-linked)
- DHCR24 (24-dehydrocholesterol reductase)
- PTGR1 (prostaglandin reductase 1)
- DHCR7 (7-dehydrocholesterol reductase)
- PECR (peroxisomal trans-2-enoyl-CoA reductase)
- BLVRB (biliverdin reductase B)
- DECR1 (2,4-dienoyl-CoA reductase 1)
- AKR1C2 (aldo-keto reductase family 1 member C2)
- DPYD (dihydropyrimidine dehydrogenase)
- PTGR3 (prostaglandin reductase 3)
- SRD5A3 (steroid 5 alpha-reductase 3)
- BLVRA (biliverdin reductase A)
- LBR (lamin B receptor)

Set: Oxidoreductase Activity, Acting on the CH-CH Group of Donors, NAD or NADP as Acceptor (GO:0016628)
